Organism: Danio rerio
Source: Alliance of Genome Resources disease annotations
Evidence codes: IEA electronic annotation

Associated genes (2):
- nefla (neurofilament light chain a): implicated via orthology, IEA based on NEFL (Hsa)
- neflb (neurofilament light chain b): implicated via orthology, IEA based on NEFL (Hsa)

Disease: Charcot-Marie-Tooth disease type 1F
A Charcot-Marie-Tooth disease type 1 that has material basis in mutation in the NEFL gene.
Identifier: DOID:0110149
Synonyms: Charcot-Marie-Tooth disease, demyelinating, type 1F; Charcot-Marie-Tooth neuropathy, type 1F; CMT 1F; CMT1F
Parent terms: is a Charcot-Marie-Tooth disease type 1; is a autosomal dominant disease; is a autosomal recessive disease
